Organism: Homo sapiens
Source: miEAA, NPInter mature

microRNAs (60):
hsa-miR-103a-2-5p hsa-miR-106a-3p hsa-miR-106b-3p hsa-miR-1283 hsa-miR-1301-3p hsa-miR-139-3p hsa-miR-15b-5p hsa-miR-16-1-3p hsa-miR-17-3p hsa-miR-195-3p hsa-miR-199a-5p hsa-miR-199b-5p hsa-miR-20a-3p hsa-miR-20b-3p hsa-miR-217-5p hsa-miR-296-3p hsa-miR-300 hsa-miR-302a-3p hsa-miR-302b-3p hsa-miR-302c-3p hsa-miR-302d-3p hsa-miR-302e hsa-miR-3129-5p hsa-miR-3154 hsa-miR-3163
hsa-miR-3179 hsa-miR-32-3p hsa-miR-3202 hsa-miR-320b hsa-miR-320c hsa-miR-320d hsa-miR-338-3p hsa-miR-340-3p hsa-miR-372-3p hsa-miR-373-3p hsa-miR-410-3p hsa-miR-424-5p hsa-miR-4268 hsa-miR-4429 hsa-miR-488-3p hsa-miR-495-3p hsa-miR-497-3p hsa-miR-503-3p hsa-miR-509-3p hsa-miR-512-3p hsa-miR-519d-3p hsa-miR-520a-3p hsa-miR-520b-3p hsa-miR-520c-3p hsa-miR-520d-3p
hsa-miR-520e-3p hsa-miR-520f-3p hsa-miR-526b-3p hsa-miR-548t-5p hsa-miR-593-3p hsa-miR-654-3p hsa-miR-668-3p hsa-miR-6835-3p hsa-miR-92a-1-5p hsa-miR-93-3p

microRNA set: DRAM2
